abnormal pallium development
Mus musculus, Mouse Genome Informatics, Mammalian Phenotype annotations of single-gene genotypes

anomaly in the progression of the formation of the roof region of the telencephalon

Identifier: MP:0004171
Parent terms: is a abnormal telencephalon development

Genes whose perturbation gives this phenotype (4):
- Emx2 (empty spiracles homeobox 2): Emx2<tm1Sia>/Emx2<tm1Sia> PMID:20667915
- Pax6 (paired box 6): Pax6<Sey-Neu>/Pax6<Sey-Neu> PMID:11124115
- Adgra2 (adhesion G protein-coupled receptor A2): Adgra2<tm1.2Bstc>/Adgra2<tm1.2Bstc> PMID:21421844
- Nr2e1 (nuclear receptor subfamily 2, group E, member 1): Nr2e1<tm1Rtyu>/Nr2e1<tm1Rtyu> PMID:12571103
